Pathway: Methionine biosynthesis
Species: Rattus norvegicus
Database: PANTHER Pathway, Enrichment Map gene sets
Identifier: P02753
Note: members projected from human orthologs

Genes (1):
Mtr
